# SC-5278 (CHEK2)

Organism: Homo sapiens
Source: Harmonizome dataset NURSA Protein Complexes
Set type: protein complex
Association: protein-protein complex associations by identification of protein in complex recovered using IP-MS
Measurement: protein complex by immuno-precipitation followed by mass spectrometry

Genes (135):
ACTG1, ACTG2, ACTL6A, AHNAK, ANLN, ASPSCR1, BCHE, BIRC6, C12orf57, CD46, CDR2, CEP89, CFAP54, CHEK2, CLEC4F, CLTC, COG4, CROT, CSNK2A1, CUL7, CYP11A1, DARS1, DCD, DDB1, DDX17,
DDX5, DNAH5, DNAJC5B, DSP, DTX4, ECPAS, EDRF1, EEF1A1, EEF1A2, EEF1E1, EEF1G, EPRS1, FADD, FRYL, FUCA1, GARIN3, HNRNPH1, HNRNPU, HSP90AB1, HSPA1B, HSPA2, HSPA5, HSPA6, HSPA8, HSPB1,
IARS1, INSC, INTS3, INTS4, INTS6, INTS7, KARS1, KCNH6, KCTD4, KDM1A, KMT2A, LRG1, MAPK8IP3, MARS1, MLKL, MNMIP1, MPV17, MRPS27, MTDH, MTMR3, NAIF1, NRAP, NSFL1C, NUCLEOLIN, NUMA1,
NUP155, OBSCN, OR56A3, OTOP1, PCBP2, PDIA4, PDLIM3, PPP1CB, PPP2R3B, PRDM10, PRDX1, PSME3, PTBP1, PTBP2, RARS1, RCOR2, RFC2, RFC4, RPL11, RPLP2, RTN3, RUVBL1, RUVBL2, SF3B1, SKIC2,
SLC2A4RG, SMPD4, SPAG9, TAGAP, TANC1, TDRD3, TEK, TLR4, TLR8, TOP2A, TRIM28, TRIM29, TRPC4, TSPYL2, TUBA1C, TUBA3E, TUBB, TUBB2A, TUBB4B, TUBB6, UBA52, UBR4, UFD1, VCP, VIM,
WDFY3, WDPCP, ZBTB21, ZFC3H1, ZMYND8, ZNF345, ZNF592, ZNF687, ZNF79, ZNF791
